GO term: postsynaptic density protein 95 clustering
Species: Macaca mulatta
Database: Gene Ontology annotations
Description: The clustering process in which postsynaptic density protein 95 (PSD-95) molecules are localized to distinct domains in the cell membrane. PSD-95 is mostly located in the post synaptic density of neurons, and is involved in anchoring synaptic proteins.
Identifier: GO:0097119
Synonyms: Dlg4 clustering; post-synaptic density protein 95 clustering; PSD-95 clustering
Parent terms: is a protein localization to membrane; part of postsynaptic membrane organization; part of postsynaptic density organization
Aspect: biological process
Evidence codes: IBA biological aspect of ancestor; IEA electronic annotation

Genes annotated directly (4):
- LRRC4 (leucine rich repeat containing 4): involved in, IBA
- NLGN1 (neuroligin 1): involved in, IEA
- NLGN2 (neuroligin 2): involved in, IEA
- RELN (reelin): involved in, IEA
